Signature: Viral_Jamshidi-Parsian05_42genes
Species: Homo sapiens
Database: GeneSigDB
Description: Table 1. Genes whose average expression differed by N5-fold are grouped by functional category: labeled cRNA prepared from SK-MEL-2 cells at 12 h after infection with adenovirus E2F-1 and adenovirus lac-Z were used for global gene profiling 
Tissue: Viral
Study organism: Human
Platform: affy_HG-U95Av2
Source paper: PMID 15656974, Table11

Genes (34):
- ATP2B4 (ATPase plasma membrane Ca2+ transporting 4)
- CDKN1A (cyclin dependent kinase inhibitor 1A)
- FOXF2 (forkhead box F2)
- EFNB2 (ephrin B2)
- TCF7 (transcription factor 7)
- OPHN1 (oligophrenin 1)
- DLX2 (distal-less homeobox 2)
- CCNE2 (cyclin E2)
- HPGD (15-hydroxyprostaglandin dehydrogenase)
- ABAT (4-aminobutyrate aminotransferase)
- RRM2 (ribonucleotide reductase regulatory subunit M2)
- CCNE1 (cyclin E1)
- FOXO1 (forkhead box O1)
- NPTX2 (neuronal pentraxin 2)
- F3 (coagulation factor III, tissue factor)
- BCL2L11 (BCL2 like 11)
- MAP3K5 (mitogen-activated protein kinase kinase kinase 5)
- MYB (MYB proto-oncogene, transcription factor)
- MATCAP2 (microtubule associated tyrosine carboxypeptidase 2)
- MYC (MYC proto-oncogene, bHLH transcription factor)
- FOXA1 (forkhead box A1)
- IRX5 (iroquois homeobox 5)
- FGFR3 (fibroblast growth factor receptor 3)
- MAP2K5 (mitogen-activated protein kinase kinase 5)
- BMP2 (bone morphogenetic protein 2)
- CDKN2C (cyclin dependent kinase inhibitor 2C)
- PEG10 (paternally expressed 10)
- LHX2 (LIM homeobox 2)
- INHBB (inhibin subunit beta B)
- CHRNA7 (cholinergic receptor nicotinic alpha 7 subunit)
- LPCAT4 (lysophosphatidylcholine acyltransferase 4)
- CYP26A1 (cytochrome P450 family 26 subfamily A member 1)
- GCH1 (GTP cyclohydrolase 1)
- SYNGR3 (synaptogyrin 3)
